Organism: Homo sapiens
Source: Enrichr
Each entry lists genes annotated to a Gene Ontology biological process.

Positive Regulation of Intrinsic Apoptotic Signaling Pathway by P53 Class Mediator (GO:1902255): EIF5A, MSX1, MYC, PDCD5, RPL26, RPS7, TP53BP1, UBB
Positive Regulation of Lamellipodium Morphogenesis (GO:2000394): ARHGEF7, CORO1B, CORO1C, ENPP2, RREB1, SRC, VIL1
Negative Regulation of Neutrophil Activation (GO:1902564): CD300A, CLEC12A, FCGR2B, GRN, PTPN11, PTPN6, SRC
Positive Regulation of Leukocyte Mediated Immunity (GO:0002705): CLEC7A, KIT, NOS2, PLCG2, SCIMP
Glycerolipid Biosynthetic Process (GO:0045017): CLN3, CPNE1, CPNE3, CPNE6, CPNE7, FAR1, HDHD5
Positive Regulation of Leukocyte Tethering or Rolling (GO:1903238): CHST2, CHST4, FUT4, FUT7, SELE, SELP, ST3GAL4
Positive Regulation of Lipase Activity (GO:0060193): FGFR1, FGFR2, FGFR3, PLA2G5, PLIN5, PNLIP, RHOA, RHOC
Cyclic-GMP-AMP Transmembrane Import Across Plasma Membrane (GO:0140361): LRRC8A, LRRC8B, LRRC8C, LRRC8D, LRRC8E, SHOC2, SLC19A1, SLC46A2
Pos Reg Phospholipase C-activating G Protein-Coupled Rec Signaling Pathway (GO:1900738): CHGA, F2, GRP, NRXN1, PKD2, PRKD1, RGS2
Positive Regulation of Response to Food (GO:0032097): AGRP, FBN1, GHRL, GHSR, MGRN1, NPY
Positive Regulation of Lipoprotein Transport (GO:0140077): APOE, PGRMC1, PPARG, RXRA, TMEM97
Positive Regulation of Long-Term Neuronal Synaptic Plasticity (GO:0048170): FMR1, FXR1, FXR2, NEURL1, NPTN, SHANK3
Positive Regulation of Long-Term Synaptic Depression (GO:1900454): ADCY8, APP, CBLN1, GRID2, KCNB1, LILRB2
Positive Regulation of Lymphocyte Apoptotic Process (GO:0070230): CCL5, FNIP1, IDO1, IL10, LGALS16, PERP, PRELID1
Positive Regulation of Lymphocyte Mediated Immunity (GO:0002708): HLA-E, IL1B, RASGRP4, SH2D1B, ZBTB1
Positive Regulation of Macrophage Proliferation (GO:0120041): CSF1R, IL34, MAPK1, MAPK3, PTK2
Positive Regulation of Maintenance of Mitotic Sister Chromatid Cohesion (GO:0034184): BUB1, MACROH2A1, NSMCE2, SLF1, SLF2, SMC5
Positive Regulation of Maintenance of Sister Chromatid Cohesion (GO:0034093): MACROH2A1, NSMCE2, SLF1, SLF2, SMC5
Positive Regulation of Mast Cell Activation (GO:0033005): CD226, CRLF2, HAVCR1, NECTIN2, NR4A3, SPHK2, TSLP
Positive Regulation of Mast Cell Chemotaxis (GO:0060754): PGF, VEGFA, VEGFB, VEGFC, VEGFD
Positive Regulation of Meiotic Nuclear Division (GO:0045836): MEIOSIN, NPM2, OOEP, PRDM9, RAD51AP1, SIRT2, STRA8
Positive Regulation of Membrane Potential (GO:0045838): ANK3, BAD, GLRX, MTLN, VCP
'De Novo' NAD+ Biosynthetic Process From L-tryptophan (GO:0034354): HAAO, IDO1, IDO2, NADSYN1, QPRT
Positive Regulation of Mesenchymal Stem Cell Differentiation (GO:2000741): LTBP3, NR6A1, SOX5, SOX6, SOX9
Positive Regulation of Mesenchymal Stem Cell Proliferation (GO:1902462): CCNE1, CITED1, FERMT2, LTBP3, TGFB1, TGFBR1
Positive Regulation of Microglial Cell Activation (GO:1903980): CCL3, MMP8, STAP1, TAFA3, TREM2, TTBK1
Positive Regulation of Microglial Cell Migration (GO:1904141): CCL3, CSF1, CX3CL1, P2RX4, P2RY12, TREM2
Positive Regulation of Microtubule Nucleation (GO:0090063): CKAP5, DCTN1, GIT1, HSPA1A, HSPA1B, MECP2, PAK1, PDE4DIP
Positive Regulation of Microvillus Assembly (GO:1903698): RAP2A, RAPGEF2, RAPGEF6, STK26, TNIK
Positive Regulation of Mitochondrial Calcium Ion Concentration (GO:0051561): ATP2A1, MCU, MCUR1, MICU1, RAP1GDS1, SLC25A23, TGM2
Positive Regulation of Mitochondrial Fusion (GO:0010636): MIEF1, MSTO1, PLD6, PRKN, YME1L1
Pos Reg Mitochondrial Membrane Permeability Involved in Apoptotic Process (GO:1902110): ATF2, BLOC1S2, BNIP3, RHOT1, RHOT2, RTL10, STPG1, VDAC2
Pos Reg Mitochondrial Outer Membrane Permeabilization Involved in Apoptotic Signaling Pathway (GO:1901030): BAK1, BOK, GSK3A, GSK3B, HIP1R, LRRK2, SIVA1, ZNF205
Positive Regulation of Mitotic Cytokinetic Process (GO:1903438): ARF6, ECT2, EXOC7, KIF20B, NUP62, RAB11A, RAB11FIP3
Positive Regulation of Mitotic Sister Chromatid Segregation (GO:0062033): AURKB, CDK1, KAT5, NUMA1, SKA1, SKA3
Regulation of Neutrophil Degranulation (GO:0043313): CD177, ITGAM, ITGB2, SPI1, SYK
Positive Regulation of Muscle Cell Apoptotic Process (GO:0010661): BAG1, CDKN2A, FOXO1, IFNG, IL12A, IL12B, STUB1
Positive Regulation of Myeloid Cell Apoptotic Process (GO:0033034): ADIPOQ, CDKN2A, FCAR, HCAR2, MEF2C, PIK3CB, PIK3CD, SIRT1
Positive Regulation of Myoblast Fusion (GO:1901741): ADGRB1, CD53, EHD1, EHD2, MAPK14, MYOD1, RIPOR2, SCGB3A1
Positive Regulation of Myotube Differentiation (GO:0010831): ATP11A, MAML1, MAPK14, MMP14, MYOG, PIEZO1, RBM24, SMYD1

Collection: GO Biological Process 2026
